# Cenani-Lenz syndactyly syndrome

Organism: Homo sapiens
Source: GenCC gene-disease validity submissions

Genes (2):
- APC (APC regulator of Wnt signaling pathway): supportive (autosomal recessive, Orphanet) PMID:25676610
- LRP4 (LDL receptor related protein 4): strong (autosomal recessive, Ambry Genetics); definitive (autosomal recessive, ClinGen) PMID:20381006 PMID:21471202; strong (autosomal recessive, Labcorp Genetics (formerly Invitae)) PMID:20381006 PMID:23636941; supportive (autosomal recessive, Orphanet) PMID:20381006 PMID:23636941; 2 more

Identifier: MONDO:0008931
